Organism: Homo sapiens
Source: TFLink, small-scale evidence

Targets (1):
- ELL (elongation factor for RNA polymerase II): inferred by curator [TRRUST]; PMID 29087512, 16006523

Transcription factor: EAF1 (ELL associated factor 1)
